GO term: cytoskeletal protein binding
Species: Rattus norvegicus
Database: Gene Ontology annotations
Description: Binding to a protein component of a cytoskeleton (actin, microtubule, or intermediate filament cytoskeleton).
Identifier: GO:0008092
Parent terms: is a protein binding
Child terms with annotated genes: actin binding (395); cytoskeletal regulatory protein binding (2); tropomyosin binding (14); tubulin binding (398); myosin binding (75); vinculin binding (13); kinesin binding (53); troponin C binding (5); ankyrin binding (22); spectrin binding (31); filamin binding (15); troponin I binding (4); troponin T binding (5); titin binding (12); telethonin binding (5); dynactin binding (12); actinin binding (41); tau protein binding (23); FATZ binding (3); talin binding (2)
Aspect: molecular function
Further genes annotated only to more specific terms: 903
Evidence codes: IBA biological aspect of ancestor; IDA direct assay; IEA electronic annotation; IPI physical interaction; ISO sequence orthology; ISS sequence or structural similarity; TAS traceable author statement

Genes annotated directly (20):
- Abcg2 (ATP binding cassette subfamily G member 2): enables, IPI with Arpc2 PMID:23403943; IPI with Actr3 PMID:23403943
- Actr2 (actin related protein 2): enables, IDA PMID:18725535
- Ank3 (ankyrin 3): enables, IPI with Flnc PMID:21223964; IPI with UniProtKB:P30427 PMID:21223964; IPI with UniProtKB:Q14315 PMID:21223964; IPI with UniProtKB:Q15149 PMID:21223964; 1 more
- Capn1 (calpain 1): enables, IDA PMID:17429681
- Capn10 (calpain 10): enables, IDA PMID:17150188
- Capn2 (calpain 2): enables, IDA PMID:17429681
- Cdk5 (cyclin-dependent kinase 5): enables, IPI with UniProtKB:P12036 PMID:9313898
- Coro1b (coronin 1B): enables, IPI with Arpc2 PMID:22619279
- Crk (CRK proto-oncogene, adaptor protein): enables, IPI with Actr2 PMID:17615370
- Cryab (crystallin, alpha B): enables, IDA PMID:15075233
- Dbn1 (drebrin 1): enables, IPI with Actr3 PMID:22319661
- Disc1 (DISC1 scaffold protein): enables, TAS PMID:12506198
- Gria2 (glutamate ionotropic receptor AMPA type subunit 2): enables, IPI with Arpc2 PMID:18297063
- Ncam1 (neural cell adhesion molecule 1): enables, TAS PMID:15865439
- Nebl (nebulette): enables, ISS; IEA; ISO
- Palld (palladin, cytoskeletal associated protein): enables, IPI with Arpc2 PMID:23546604; IPI with Actr3 PMID:23546604
- Pick1 (protein interacting with PRKCA 1): enables, IPI with Arpc2 PMID:18297063
- Plec (plectin): enables, IDA PMID:12095991; IEA
- Syn2 (synapsin II): enables, TAS PMID:2506642
- Wasl (WASP like actin nucleation promoting factor): enables, IPI with Actr3 PMID:22797892

Genes annotated directly: enables, ISO (18):
- B4galt1 (beta-1,4-galactosyltransferase 1)
- Aldoa (aldolase, fructose-bisphosphate A)
- Diaph3 (diaphanous-related formin 3)
- Des (desmin)
- Krt10 (keratin 10)
- Cdh1 (cadherin 1)
- Krt2 (keratin 2)
- Pacsin1 (protein kinase C and casein kinase substrate in neurons 1)
- Pacsin2 (protein kinase C and casein kinase substrate in neurons 2)
- Map3k1 (mitogen-activated protein kinase kinase kinase 1)
- Aldob (aldolase, fructose-bisphosphate B)
- Ldb3 (LIM domain binding 3)
- Dusp3 (dual specificity phosphatase 3)
- Dyrk1a (dual specificity tyrosine phosphorylation regulated kinase 1A)
- Aldoc (aldolase, fructose-bisphosphate C)
- Slc8a1 (solute carrier family 8 member A1)
- Dlg5 (discs large MAGUK scaffold protein 5)
- Tpm1 (tropomyosin 1)

Genes annotated directly: enables, IEA (35):
- Epb41l5 (erythrocyte membrane protein band 4.1 like 5)
- Ezr (ezrin)
- Myh14 (myosin heavy chain 14)
- Slc4a1 (solute carrier family 4 member 1 (Diego blood group))
- Spef1 (sperm flagellar and cilia associated 1)
- Map1a (microtubule-associated protein 1A)
- Cald1 (caldesmon 1)
- Frmd5 (FERM domain containing 5)
- Kif3a (kinesin family member 3a)
- Epb41l3 (erythrocyte membrane protein band 4.1-like 3)
- Pdlim4 (PDZ and LIM domain 4)
- Pdlim1 (PDZ and LIM domain 1)
- Tnnc1 (troponin C1, slow skeletal and cardiac type)
- Msn (moesin)
- Myo19 (myosin XIX)
- Farp2 (FERM, ARH/RhoGEF and pleckstrin domain protein 2)
- Ptpn3 (protein tyrosine phosphatase, non-receptor type 3)
- Map1b (microtubule-associated protein 1B)
- Map1s (microtubule-associated protein 1S)
- Frmd3 (FERM domain containing 3)
- Epb41l1 (erythrocyte membrane protein band 4.1-like 1)
- Lsp1 (lymphocyte-specific protein 1)
- Anxa2 (annexin A2)
- Farp1 (FERM, ARH/RhoGEF and pleckstrin domain protein 1)
- Rdx (radixin)
- Ptpn4 (protein tyrosine phosphatase, non-receptor type 4)
- Epb41l2 (erythrocyte membrane protein band 4.1-like 2)
- Myo7a (myosin VIIA)
- Epb41l4a (erythrocyte membrane protein band 4.1 like 4A)
- Ctnna1 (catenin alpha 1)
- Ttn (titin)
- Nf2 (NF2, moesin-ezrin-radixin like (MERLIN) tumor suppressor)
- Epb41 (erythrocyte membrane protein band 4.1)
- Actn1 (actinin, alpha 1)
- Epb41l4b (erythrocyte membrane protein band 4.1 like 4B)

Genes annotated directly: enables, IEA; ISO (12):
Coro1a, Pdlim3, Lin7c, Mypn, Fabp3, Pacsin3, Tor1aip1, Actn2, Flnc, Mylip, Pkd2l1, Tor1a
